Gene list: ercc3
Species: Homo sapiens
Database: Harmonizome dataset GeneRIF Biological Term Annotations
Description: excision repair cross-complementation group 3. This gene encodes an ATP-dependent DNA helicase that functions in nucleotide excision repair. The encoded protein is a subunit of basal transcription factor 2 (TFIIH) and, therefore, also functions in class II transcription. Mutations in this gene are associated with Xeroderma pigmentosum B, Cockayne's syndrome, and trichothiodystrophy. Alternative splicing results in multiple transcript variants. [provided by RefSeq, Dec 2014] (NCBI Entrez Gene Database, 2071)
Set type: biological term
Association: gene-biological term associations from literature-supported statements describing functions of genes
Measurement: association by literature curation

Genes (8):
EPHX1, ERCC3, GTF2H4, COPS2, MIR192, ERCC4, VEGFA, SUB1
